GO term: protein transmembrane transport
Species: Gallus gallus
Database: Gene Ontology annotations
Description: The process in which a protein is transported across a membrane.
Identifier: GO:0071806
Synonyms: protein membrane transport
Parent terms: is a protein transport; is a transmembrane transport
Child terms with annotated genes: intracellular protein transmembrane transport (37)
Aspect: biological process
Evidence codes: IEA electronic annotation

Genes annotated directly: involved in, IEA (5):
- ABCA1 (ATP binding cassette subfamily A member 1)
- SEC61G (Sec61 translocon gamma subunit)
- TMED10 (transmembrane p24 trafficking protein 10)
- HPSE (heparanase)
- TIMM22 (translocase of inner mitochondrial membrane 22)

Further genes annotated to more specific terms (37):
TOMM20, PEX1, TOMM70, ROMO1, PEX5, HSPA5, PEX14, DNLZ, SEC63, TIMM44, SEC61A1, HSPA4, PEX2, DNAJC15, TOMM40L, TIMM23, GRPEL2, PEX5L, SRP54, TIMM21, SEC62, A0A8V0YYD2, SEC61A2, TOMM7, PEX10,
TIMM17B, TOMM22, PEX6, LONP2, C2CD5, PEX26, SAMM50, PEX12, LOC121108872, PEX7, PEX13, TRAM1L1
